Organism: Mus musculus
Source: miEAA, GO Annotations indirect mature

microRNAs (2):
mmu-miR-3074-2-3p mmu-miR-3470a

microRNA set: maintenance of protease location in mast cell secretory granule (GO:0033373)
